Organism: Homo sapiens
Source: miEAA, GO Annotations indirect mature

microRNAs (1):
hsa-miR-330-5p

microRNA set: ADP metabolic process (GO:0046031)
